Transcription factor: Klf1 (Kruppel-like transcription factor 1 (erythroid))
Species: Mus musculus
Database: TransmiR v3, literature

Activated microRNAs (4):
- mmu-mir-142: PMID 27837403
- mmu-mir-144: PMID 27837403
- mmu-mir-451a: PMID 27837403
- mmu-mir-451b: PMID 27837403
